# RNA polymerase I complex

Organism: Caenorhabditis elegans
Source: Gene Ontology annotations
Aspect: cellular component
Evidence codes: IBA biological aspect of ancestor; NAS non-traceable author statement

RNA polymerase I, one of three nuclear DNA-directed RNA polymerases found in all eukaryotes, is a multisubunit complex; typically it produces rRNAs. Two large subunits comprise the most conserved portion including the catalytic site and share similarity with other eukaryotic and bacterial multisubunit RNA polymerases. The remainder of the complex is composed of smaller subunits (generally ten or more), some of which are also found in RNA polymerase III and others of which are also found in RNA polymerases II and III. Although the core is competent to mediate ribonucleic acid synthesis, it requires additional factors to select the appropriate template.

Genes annotated directly (11):
- rpac-40 (DNA-directed RNA polymerases I and III subunit RPAC1): part of, NAS PMID:36941254; IBA
- rpoa-12 (DNA-directed RNA polymerase subunit): part of, NAS PMID:36941254; IBA
- rpb-5 (DNA-directed RNA polymerases I, II, and III subunit RPABC1): part of, NAS PMID:36941254; IBA
- rpoa-2 (DNA-directed RNA polymerase I subunit RPA2 homolog): part of, NAS PMID:36941254; IBA
- rpb-12 (DNA-directed RNA polymerases I, II, and III subunit RPABC4): part of, NAS PMID:36941254; IBA
- rpac-19 (putative DNA-directed RNA polymerases I and III subunit RPAC2): part of, NAS PMID:36941254; IBA
- rpoa-1 (DNA-directed RNA polymerase I subunit RPA1;DNA-directed RNA polymerase subunit): part of, NAS PMID:36941254; IBA
- rpoa-49 (RNA polymerase I associated factor, A49-like protein): part of, NAS PMID:36941254; IBA
- rpb-10 (DNA-directed RNA polymerases I, II, and III subunit RPABC5): part of, NAS PMID:36941254; IBA
- rpb-8 (putative DNA-directed RNA polymerases I, II, and III subunit RPABC3): part of, NAS PMID:36941254; IBA
- rpb-6 (putative DNA-directed RNA polymerases I, II, and III subunit RPABC2): part of, NAS PMID:36941254; IBA

Identifier: GO:0005736
Synonyms: DNA-directed RNA polymerase I complex
Parent terms: is a DNA-directed RNA polymerase complex; is a nuclear protein-containing complex; part of nucleolus
